Organism: Bos taurus
Source: Gene Ontology annotations
Aspect: biological process
Evidence codes: IEA electronic annotation

Genes annotated directly (2):
- HASPIN (histone H3 associated protein kinase): involved in, IEA
- ZFP36L2 (ZFP36 ring finger protein like 2): involved in, IEA

Further genes annotated to more specific terms (83):
A0ACM8Q8X2 ABRAXAS1 ATR AURKB BABAM1 BABAM2 BIRC5 BLM BRCA1 BRCC3 BRD7 BUB1 BUB1B BUB3 CCL2 CCND1 CDC73 CDK1 CDK2AP2 CDK5RAP3 CDKN1A CDKN2B CDKN2D CHEK1 CHMP4C
CLSPN DACT1 DCUN1D3 DONSON DTL E2F7 ETAA1 FBXO5 FHL1 FOXN3 FZR1 GPNMB GTPBP4 HEXIM2 INHBA INIP INTS3 KANK2 KLF4 KNTC1 LOC101904477 LOC780876 MAD1L1 MIIP MRNIP
NABP1 NABP2 NAE1 NBN NOP53 PDIK1L PKMYT1 PLK1 RAD21 RB1 RBL1 RFWD3 RINT1 SDE2 SPDL1 STK35 TAOK1 TAOK2 TAOK3 TEX14 TICRR TOPBP1 TPR TRIM39 TRIP13
TTK UIMC1 VPS4A WAC ZFYVE19 ZW10 ZWILCH ZWINT

GO term: negative regulation of mitotic cell cycle phase transition
Any process that stops, prevents or reduces the frequency, rate or extent of mitotic cell cycle phase transition.
Identifier: GO:1901991
Synonyms: down regulation of mitotic cell cycle phase transition; down-regulation of mitotic cell cycle phase transition; downregulation of mitotic cell cycle phase transition
Parent terms: is a negative regulation of mitotic cell cycle; is a negative regulation of cell cycle phase transition; is a regulation of mitotic cell cycle phase transition
Regulates: negatively regulates mitotic cell cycle phase transition
Child terms with annotated genes: negative regulation of G2/M transition of mitotic cell cycle (46); negative regulation of mitotic metaphase/anaphase transition (21); negative regulation of G1/S transition of mitotic cell cycle (20)
